ZNF318 (zinc finger protein 318)
Homo sapiens, ChEA3 tissue library, innate immunity

Content: genes co-expressed with the factor in samples of this tissue

Co-expressed genes (300):
ESYT2 EDEM3 FDFT1 RP11-382B18.5 GOLGA8M LYST MYB ERLIN1 GOLGA8R GOLGA8N HOXA10 ZC3H11A IRX3 EPRS1 XK HOXA13 HOXA11 HOXA9 RP11-578F21.10 PDS5A UBR2 MYCBP2 RNF220 CBL RP11-555K2.2
AC055876.1 GFI1 CCDC15 BMI1 HOXC5 GLO1 CTD-2010I16.1 HOXC10 ADGRA2 BOD1L2 SP1 ARFGEF1 DLX1 MYSM1 ARHGAP11A CREB3L2 MAPK14 ASXL2 HOXC4 RP11-12A20.6 H3C3 CLEC2A XPO7 TRRAP H3C2
ANKRD27 BICRAL SRPK1 CTSG PRKDC RAB44 DCAF8 PRPF8 SF3B1 GOLGA8Q SETDB2 TPP2 CEP192 ANAPC1 MCIDAS FBXO9 PAN2 CAB39L PDCD6IPP2 RFX7 TAF1 TUBGCP3 H2BC13 CNOT1 IREB2
PDK1 RP11-578F21.13 UHRF2P1 DHCR7 NSMAF USP34 AHCTF1 NUFIP2 ANKRD28 VPS13A RP11-162G10.1 COPA DIAPH1 UROC1 ZNF609 HOXA3 NNT DOCK11 HPS4 GOLGA8J MID1IP1 PAPOLA RAB3GAP2 FLI1 TASOR
NDUFB4P6 INSR ROCK1 AC159540.14 RPL4 FANCB NRDC MED23 CUL7 TRPM7 CEP152 POGK EIF3E ZNF518A H2BC17 STRN PIKFYVE ARFGEF2 NIPBL EEF2 TSHZ1 ATM SETDB1 CEP85 ACSS2
TAX1BP1 RCOR1 BIRC6 STK35 UBR5 H2AC13 ACLY CYP11B1 ZBED6 NFATC3 SUGP2 DDX46 PAK2 CDK13 ATAD2 COX8C WDR26 WRN XRN2 PPARGC1A ARMH1 SCAF11 HERC2P9 SACM1L MTPN
UBE4B MTDH PRRC1 MBP RLIM PDYN PRRC2C CLEC2B KNTC1 SCMH1 AP4E1 RPRD2 GPATCH2L METAP1D NARS1 WASH5P DNHD1 KMT2C VIRMA KIZ PPP3R1 MED14 ATL2 SLC25A12 CCAR1
NCOR1 MBTPS1 VPS13C REPS1 HIPK1 KRT18P60 NUP210 HEATR1 BAZ1B HERC1 PRB4 TAOK3 NCAPD3 NKTR UBE3C PPIP5K1 TPX2 SNRPGP14 MKLN1 UBA2 ATP11A PABIR2 XPO5 FOXN3 UHMK1
EIF2AK1 PEX1 GANAB MTR CTB-52I2.4 RP11-540B6.3 AVL9 GPATCH8 PRRC2A CTD-2566J3.2 HMGCR CENPF HEATR5B PPIP5K2 IRF2BP2 CEP350 TOPBP1 DPP8 TRERF1 KNL1 KDM1B ZFP91 AL590762.10 ATP11B ADAM10
CUL9 DCAF12 CDK19 PHF3 STT3B SMC4 WNK1 CAD RP4-657E11.10 DOCK8 DDI2 RANBP2 UHRF2 RP11-632K20.7 SRSF11 USP32 NSF RBL1 ZNF621 THOC2 TGFBRAP1 MIS18BP1 RBM26 AHNAK NSD1
LRPPRC LRRFIP1 RNF39 ACP4 DIAPH2 XPO1 TAS2R3 BUB1 ZKSCAN8 ZMYND8 GOLGA8S DCAF7 RUSF1 H3C10 FOXJ3 MKRN5P H2AC11 CCDC14 SPEN TRAPPC11 UBQLN1 SLC22A15 SRP72 MTOR INTS8
TBC1D5 SQLE FAM120A ZNHIT1P1 CCDC18 GALK2 LBR OLA1 GPBP1L1 S100P AFF2 STAG2 E2F8 PHF8 SMAD3 AK2 BAG6 SNRNP48 YARS1 ANKRD17 KAZALD1 PRP4K UCK2 SLC25A40 NR2C2
